Organism: Drosophila melanogaster
Source: FlyBase gene groups

Members (3):
- AGO2 (Argonaute 2)
- Dcr-2 (Dicer-2)
- r2d2 (r2d2)

Gene group: Sirna risc-loading complex (siRLC)
Identifier: FBgg0001552
Parent terms: subgroup of Risc loading complexes (RLC)
